GO term: regulation of toll-like receptor signaling pathway
Species: Rattus norvegicus
Database: Gene Ontology annotations
Description: Any process that modulates the frequency, rate, or extent of toll-like receptor signaling pathway.
Identifier: GO:0034121
Synonyms: regulation of TLR signaling pathway; regulation of toll-like receptor signalling pathway
Parent terms: is a regulation of pattern recognition receptor signaling pathway
Regulates: regulates toll-like receptor signaling pathway
Child terms with annotated genes: negative regulation of toll-like receptor signaling pathway (30); positive regulation of toll-like receptor signaling pathway (5); regulation of MyD88-dependent toll-like receptor signaling pathway (9); regulation of MyD88-independent toll-like receptor signaling pathway (2)
Aspect: biological process
Evidence codes: IEA electronic annotation; ISO sequence orthology

Genes annotated directly (5):
- LOC681325 (hypothetical protein LOC681325): involved in, IEA
- Birc2 (baculoviral IAP repeat-containing 2): involved in, IEA
- Mfhas1 (multifunctional ROCO family signaling regulator 1): involved in, IEA; ISO
- Esr1 (estrogen receptor 1): acts upstream of or within, ISO
- Tasl (TLR adaptor interacting with endolysosomal SLC15A4): involved in, IEA

Genes annotated directly: involved in, ISO (7):
- Siral1 (SIR2 antiphage like 1)
- App (amyloid beta precursor protein)
- LOC134486712 (platelet glycoprotein 4-like)
- Cd36 (CD36 molecule)
- Mir146a (microRNA 146a)
- Gfi1 (growth factor independent 1 transcriptional repressor)
- Cd36l1 (CD36 molecule like 1)

Further genes annotated to more specific terms (36):
Mir17, Smurf2, Lgr4, Arrb2, Smad6, Lrch4, Irf4, Irf7, Gpr108, Irak3, Nlrp6, Mir140, Ptgs2os, Ikbip, Tyro3, Cactin, Sarm1, Tgfb1, Pik3ap1, Cd300a, Gdi1, Pdpk1, Gps2, Cd300lf, Nfkbil1,
Ccdc134, Irf1, Mir106a, Hsp90b1, Smurf1, Smpdl3b, Rnf115, Ywhae, Otud4, Mir19a, Lrrc14
